Organism: Aspergillus nidulans FGSC A4
Source: Gene Ontology annotations
Aspect: molecular function
Evidence codes: IEA electronic annotation

Genes annotated directly (1):
- aromA: enables, IEA

GO term: shikimate kinase activity
Catalysis of the reaction: ATP + shikimate = 3-phosphoshikimate + ADP + 2 H+.
Identifier: GO:0004765
Parent terms: is a kinase activity; is a phosphotransferase activity, alcohol group as acceptor
